microRNA set: NONMMUG034150
Species: Mus musculus
Database: miEAA, NPInter mature

microRNAs (4):
mmu-miR-339-5p, mmu-miR-6395, mmu-miR-330-5p, mmu-miR-328-3p
